Gene set: smad7
Organism: Homo sapiens
Source: Harmonizome dataset GeneRIF Biological Term Annotations
Set type: biological term
Association: gene-biological term associations from literature-supported statements describing functions of genes
Measurement: association by literature curation
SMAD family member 7. The protein encoded by this gene is a nuclear protein that binds the E3 ubiquitin ligase SMURF2. Upon binding, this complex translocates to the cytoplasm, where it interacts with TGF-beta receptor type-1 (TGFBR1), leading to the degradation of both the encoded protein and TGFBR1. Expression of this gene is induced by TGFBR1. Variations in this gene are a cause of susceptibility to colorectal cancer type 3 (CRCS3). Several transcript variants encoding different isoforms have been found for this gene. [provided by RefSeq, Jun 2010] (NCBI Entrez Gene Database, 4092)

Genes (78):
TGFB1I1, ATM, CASP9, KLF11, AXIN1, ETV1, COL1A1, HNF1B, HAMP, AKT1, TGFBR1, KLF10, MIR520G, YY1, SMAD7, PPP1R15A, RB1, MMP2, ID1, RUNX3, RNF111, FST, MIR181C, ZEB1, SMURF1,
SKIL, GPRASP1, XPO1, SMURF2, MYC, SMAD6, NOS2, RELA, TGFB1, NFKB1, CDH2, MIR17, IRF1, SMAD2, STAT3, IHG1, MIR25, ACVR1, CDKN1A, WWP2, MAP3K7, SMAD4, SMAD3, COPS5, MSTN,
MIR21, BCL2L11, IL1B, CCN2, TGFBR2, EGF, MAP2K3, MIR216A, SMAD5, CASP8, APP, TP53, SKP2, SMAD9, MAFG, LTBP1, TNF, SMAD1, ACTA2, GREM1, PROC, JUN, SKI, THBD, BAMBI,
TOLLIP, WWP1, CDC42
